embryonic epidermis
Drosophila melanogaster, FlyBase phenotype annotations (phenotypic class, or the anatomical structure affected)

Epidermis of the embryo.

Identifier: FBbt:00005397
Parent terms: is a epidermis; part of presumptive embryonic/larval integumentary system
Child terms with annotated genes: embryonic head epidermis (12); embryonic dorsal epidermis (69); embryonic ventral epidermis (36)

Genes whose perturbation gives this phenotype (151):
- 14-3-3zeta: 14-3-3ζ<7BL> (lateral) PMID:9292728; 14-3-3ζ<12BL> (lateral) PMID:9292728; 14-3-3ζ<12BL> (dorsal) PMID:9292728; 1 more
- 5-HT2A: 5-HT2A<hs.PC> PMID:10495273
- abd-A: abd-A<JX2> PMID:7713435; abd-A<JX1> PMID:7713435
- abg: abg<13D> (germline clone) PMID:1551578
- AMPKalpha: AMPKα<D1> (maternal effect) PMID:17486097
- amx: amx<1> PMID:28305500
- aop: aop<unspecified> (anterior, dorsal)
- arm (armadillo): arm<3> (germline clone); arm<3> (dorsal) PMID:10903184; arm<2> (dorsal) PMID:10903184; 10 more
- arr: arr<unspecified> PMID:11029006
- bark: bark<L200> PMID:32857972
- barr: barr<k14014> PMID:9927461
- baz: baz<unspecified> PMID:9889099; baz<4> PMID:8698811; baz<815-8> PMID:9889099; 2 more
- bib: bib<4> PMID:28305500; bib<2> PMID:28305500; bib<1> PMID:28305500; 6 more
- bnb (bangles and beads): bnb<hs.PE> PMID:1551578
- brat: brat<k06028> PMID:11274060
- brk (brinker): brk<M68> PMID:10393112; brk<M68> (dorsal) PMID:10052458; brk<M68> (ventral) PMID:10052458
- bsk: bsk<1> (dorsal) PMID:9224720; bsk<1> (dorsal) PMID:10323867; bsk<flp147E> (dorsal) PMID:10085257; 2 more
- btsz: btsz<J5-2> PMID:19064711; btsz<K13-4> PMID:19064711
- cact: cact<AB13> (maternal effect) PMID:1794309; cact<255> (maternal effect) PMID:1794309
- ci: ci<Ce-2> PMID:10428032; ci<94> PMID:11784100; ci<DRP> PMID:2166702
- Cirl: Cirl<KO.attP.w-> PMID:33932333
- cni: cni<1> (maternal effect) PMID:7540118; cni<1> PMID:7791898; cni<AA12> PMID:7926753
- cno: cno<R2> PMID:38323935
- Cont: Cont<ex956> PMID:15459097
- cos: cos<5> PMID:3596008; cos<2> (germline clone) PMID:3596008; cos<1> (germline clone) PMID:3596008
- crb: crb<11A22> PMID:8631272; crb<8F105> PMID:8631272; crb<8F105> PMID:8155580
- cri: cri<1> PMID:11973305
- csw: csw<6> (posterior) PMID:9882506
- cta: cta<5> (ventral) PMID:1899050; cta<5> (ventral) PMID:1935689
- CycA: CycA<S.hs> PMID:9210381; CycA<C8LR1> (embryonic cycle 16) PMID:15203007; CycA<3> PMID:1840259; 3 more
- CycE: CycE<hs.PR> (heat sensitive) PMID:10207153
- D (Dichaete): D<r72>; D<r8> PMID:8951082; D<10> PMID:8951082; 1 more
- daeh: daeh<1> (dorsal)
- dally (division abnormally delayed): dally<06464> (germline clone) PMID:10421372; dally<hs.PJ> PMID:10421371; dally<ΔP-188> PMID:10421371; 2 more
- dap: dap<04454> PMID:17185321
- Dark: Dark<CD4> PMID:10559939
- Delta: Delta<BE38> (ventral) PMID:3129333; Delta<FX4> PMID:28305500; Delta<BE31> (ventral) PMID:3129333; 40 more
- Diap1: Diap1<5> PMID:10481910
- dl (dorsal): dl<23> (ventral) PMID:1559611; dl<21> (ventral) PMID:1559611; dl<3> (ventral) PMID:1559611; 4 more
- dlg1: dlg1<sw> (dorsal, maternal effect) PMID:8830775; dlg1<14> (germline clone) PMID:1651169
- dpp: dpp<100> PMID:7705627; dpp<98> PMID:7705627; dpp<BP.hs> PMID:10903186; 20 more
- dsh: dsh<75> (dorsal) PMID:10903184; dsh<3> PMID:20736316
- E(spl)m8-HLH: E(spl)m8-HLH<ID06> PMID:9367444; E(spl)m8-HLH<rv2> PMID:28305500; E(spl)m8-HLH<rv1> PMID:28305500; 1 more
- ea: ea<7> PMID:2492450; ea<2> PMID:3653004; ea<2> PMID:1765005; 4 more
- ebi: ebi<E4> PMID:10215623
- ed: ed<unspecified> (germline clone) PMID:20730906
- en (engrailed): en<9.6> PMID:7588069; en<hs.3> (heat sensitive) PMID:3151689
- fand: fand<k04221> PMID:9927461
- fcl: fcl<1> (dorsal) PMID:9292728
- fliI (flightless I): fliI<14> (maternal effect) PMID:2499511
- Fs(2)Ket: Fs(2)Ket<RE31> (dorsal, maternal effect) PMID:9406612
- ftz: ftz<Rpl> PMID:6430569; ftz<13> PMID:8852847; ftz<hs.PSb> PMID:11592991; 10 more
- ftz-f1 (ftz transcription factor 1): ftz-f1<ex7> PMID:11592991
- fu: fu<41> PMID:10457013
- fz: fz<hs.sev> PMID:9409669
- fzr: fzr<ie28> PMID:16854973
- Gdi: Gdi<L319> PMID:11668674
- gkt: Tdp1<A12> (germline clone) PMID:15556867
- gro: gro<E48> PMID:9783586
- gsb: gsb<hs.PZ> (heat sensitive) PMID:8026326
- gsb-n: gsb-n<hs.PZ> PMID:8026326
- Gug: Gug<unspecified> (germline clone) PMID:11792320
- hb: hb<bcd.3UTR> PMID:7607091
- HDAC1: HDAC1<04556> (germline clone) PMID:10359792
- hep: hep<1> PMID:10322111; hep<1> PMID:11102803; hep<r75> PMID:11102803
- hh: hh<737> PMID:11063695; hh<21> PMID:10409506; hh<AC> PMID:10428032; 4 more
- hry: hry<30> PMID:9524128; hry<SCG1> PMID:8846898
- hth: hth<06762> PMID:9346235; hth<Meis1-P2> PMID:16778079; hth<B2> PMID:9346235
- Inx2: Inx2<G0016> (rescuable maternal effect) PMID:15047872
- Jra: Jra<IA109> (dorsal) PMID:10085257
- jub: jub<54> PMID:30006462; jub<54> (dorsal closure stage) PMID:30006462
- kay: kay<1> PMID:9405368; kay<1> (dorsal) PMID:10085257; kay<1> (dorsal) PMID:9381174; 2 more
- kkv: kkv<unspecified> PMID:15747378
- krz: krz<S047819> (dorsal closure stage, germline clone, maternal effect) PMID:31325455
- l(1)3PP4: l(1)3PP4<1> (germline clone, ventral) PMID:2499512
- l(2)gl: l(2)gl<ts3> PMID:11493541; l(2)gl<4> PMID:20736316; l(2)gl<4> (maternal effect) PMID:20736316; 1 more
- lilli (lilliputian): lilli<3E8> (germline clone) PMID:8770593
- lin: lin<unspecified> (dorsal) PMID:10837029
- lwr: lwr<118>; lwr<107> PMID:9822580; lwr<02858>; 3 more
- M6: M6<MB02608> PMID:32857972
- mam: mam<4> PMID:28305500; mam<31> PMID:9367444; mam<39> PMID:28305500; 9 more
- Med: Med<15>
- Myd88: Myd88<kra-56> (ventral) PMID:12559494; Myd88<kra-1> (ventral) PMID:12559494
- mys: mys<unspecified> PMID:12574496; mys<11> (dorsal) PMID:8076515
- N: N<X114> PMID:28305500; N<FE1> PMID:28305500; N<l1N-ts2> PMID:28305500; 23 more
- nanos: nanos<bcdUTR.nanos> (maternal effect) PMID:8895661; nanos<b.n.Tag:HA> (maternal effect) PMID:8895661; nanos<b.n.41-96> (maternal effect) PMID:8895661; 24 more
- Nct: Nct<agro> (germline clone) PMID:11782316
- ndl: ndl<3> (maternal effect) PMID:8844153; ndl<3> (ventral) PMID:9568717; ndl<9> (maternal effect) PMID:8844153; 2 more
- neb: neb<TE20> (germline clone) PMID:9398441; neb<TE8> (germline clone) PMID:9398441; neb<TE2> (germline clone) PMID:9398441; 1 more
- neur: neur<3> PMID:28305500; neur<2> PMID:28305500; neur<12> PMID:28305500; 5 more
- nkd: nkd<2> PMID:28305582; nkd<2> PMID:8905296; nkd<3> PMID:11274052; 1 more
- Nmt: Nmt<j1C7> PMID:11139338
- Nrg: Nrg<l4> PMID:15459097
- Nrx-IV: Nrx-IV<46> (dorsal) PMID:12782681
- osa: osa<1> (germline clone) PMID:9895321; osa<2> (germline clone) PMID:9895321
- osk: osk<+t8> PMID:1516136
- ovo: ovo<svb-2> PMID:10421370; ovo<svb-1> PMID:10421370
- pan: pan<2> (ventral) PMID:10903184; pan<3> PMID:9783586
- pav: pav<3C53> PMID:23979936
- phtm: phtm<unspecified> PMID:10328928
- pip: pip<1> (ventral) PMID:9568717; pip<2> (maternal effect, somatic clone) PMID:16049108; pip<unspecified> PMID:14654000
- Pkn: Pkn<06736> (germline clone) PMID:10323867; Pkn<06736> (dorsal) PMID:10323867
- pnr: pnr<unspecified> PMID:10322111; pnr<1> PMID:10085257
- Psc: Psc<Arp1> PMID:7635288
- ptc: ptc<9> PMID:10428032; ptc<9> PMID:12783860
- puc: puc<E69> PMID:9472024; puc<E69> (dorsal) PMID:10322111; puc<A251.1F3> (dorsal) PMID:10903184
- put: put<62> (heat sensitive) PMID:10518507; put<135> PMID:10085257
- pygo: pygo<10> PMID:12015286
- Raf: Raf<11> (germline clone, rescuable maternal effect) PMID:7720074; Raf<6> PMID:3926563; Raf<5> PMID:3926563; 1 more
- RasGAP1: RasGAP1<B2> (maternal effect) PMID:8306893; RasGAP1<mip-w+> (maternal effect) PMID:8306893
- raw: raw<1> PMID:10518507; raw<1> PMID:9806782; raw<1> (dorsal) PMID:9286684
- Rbf: Rbf<14> (embryonic stage 13) PMID:17185321; Rbf<unspecified> PMID:10022834; Rbf<unspecified> (germ-line clone) PMID:10022834
- rho: rho<5> PMID:2110920; rho<6> PMID:2110920
- Rho1: Rho1<72O> (dorsal) PMID:10323867; Rho1<72R> (dorsal) PMID:10323867; Rho1<rev220> (dorsal, maternal effect) PMID:10556060; 1 more
- rib: rib<1> PMID:9806782; rib<1> (dorsal) PMID:9286684
- ripp: ripp<unspecified> PMID:10328928
- run: run<hs.PT> (heat sensitive) PMID:7915670
- sad: sad<unspecified> PMID:10328928
- sdt: sdt<1>; sdt<O159> PMID:11180803; sdt<EH681> PMID:8365569; 5 more
- sfl: sfl<unspecified> PMID:10421372
- sgg (shaggy): sgg<10> (germline clone) PMID:2499512; sgg<M1-1> (dorsal) PMID:10903184
- Shark: Shark<1> (dorsal, germline clone) PMID:10716948
- shd: shd<unspecified> PMID:10328928
- shg: shg<2> PMID:8598295; shg<R64a> PMID:8598295; shg<S4A.GFP> (germline clone, maternal effect) PMID:28219947; 2 more
- shi: shi<1> (heat sensitive) PMID:2108067; shi<1> (heat sensitive) PMID:26304727
- shn (schnurri): shn<04738> (dorsal) PMID:9549054; shn<04738> (dorsal) PMID:8978055; shn<unspecified>; 1 more
- shot: shot<A405> PMID:9832554; shot<k03405> PMID:9832555; shot<V104> PMID:9832554
- sim (single-minded): sim<hs.PN> PMID:1760843
- smo: smo<D16> (germline clone) PMID:8700230; smo<3> PMID:11069117; smo<3> PMID:10457019; 3 more
- sno: sno<EF531> PMID:8287794
- sog: sog<U2> (maternal effect, somatic clone) PMID:10903186; sog<hs.PY> PMID:10903186
- spen: spen<poc361> PMID:15831751
- spo: spo<unspecified> PMID:10328928
- sro (shroud): sro<unspecified> PMID:10328928
- stmA: stmA<2> PMID:11910128; stmA<1> PMID:11910128
- Su(H): Su(H)<8> PMID:10322111
- Syx1A: Syx1A<H3-C> PMID:10433270; Syx1A<Δ229> PMID:11717347; Syx1A<H3-N> PMID:10433270; 1 more
- thr: thr<k07336> PMID:9927461; thr<k01302> PMID:9927461
- tkv: tkv<7> (dorsal) PMID:10085257; tkv<4> PMID:8001784; tkv<unspecified>; 3 more
- Tl: Tl<3> PMID:10903186
- tld: tld<2> PMID:7600963; tld<E10> PMID:7600963; tld<5> PMID:7600963; 14 more
- tor: tor<Quint> PMID:9892666; tor<Y630F> PMID:8598287; tor<TCE.Asp718> PMID:8895662; 7 more
- ttk: ttk<unspecified> PMID:10328928
- tum: tum<AR2> PMID:15695356; tum<32a-20> PMID:23979936; tum<14> PMID:10521399
- Ubx: Ubx<JX2> PMID:7713435
- UC119: UC119<UC119> PMID:9832527
- wbl: wbl<RP> (ventral) PMID:9568717
- WC1: WC1<WC1> PMID:9832527
- wg: wg<l-12> PMID:9693146; wg<l-12> PMID:11029006; wg<l-12> PMID:10457019; 14 more
- yrt: yrt<75> PMID:30082297
- zip: zip<unspecified> PMID:10322111

Further genes annotated to more specific terms (59):
Su(dpp)YE31, Pvf1, cbt, FER, oc, aos, pll, S, ena, Sec61alpha, form3, Mbs, Dsor1, p120ctn, mbc, fzy, ems, mmy, POSH, Ero1L, Dok, Rab11, drm, byn, scw,
Pi3K92E, cora, zen, Ino80, Egfr, edl, tll, vri, pyd, Cka, sdk, Src42A, scrib, slpr, pnt, wek, tamo, otp, Girdin, chic, jar, Abl, cv-c, scb, spi,
dib, sll, dia, Pdk1, Frl, Sec24CD, RhoGEF2, DAAM, bowl
